TAPOTOCLAX
Homo sapiens, Probes & Drugs

Targets (4):
- BCL2 (BCL2 apoptosis regulator): biochemical pActivity 6.02; cellular pActivity 5.86
- BCL2L1 (BCL2 like 1): biochemical pActivity 6.16; cellular pActivity 5.85
- CCND1 (cyclin D1): biochemical pActivity 10.22
- MCL1 (MCL1 apoptosis regulator, BCL2 family member): inhibitor, antagonist; biochemical pActivity 10.22; cellular pActivity 8.8
